ZNF76 (zinc finger protein 76)
Homo sapiens, ChEA3 tissue library, heart

Content: genes co-expressed with the factor in samples of this tissue

Co-expressed genes (300):
ZFYVE21, POMGNT1, UQCRC1, DMAP1, MARK2, DHRS12, AIFM1, KAT5, PDK2, ULK3, POLM, KIAA0319L, DGLUCY, RAD23A, UBE2M, TNNT2, CD81, FCSK, EPHX2, ACAD9, NMNAT3, MTMR14, PCIF1, COQ4, SLC25A3,
ACBD4, IL11RA, DNAJA3, NCAPH2, ACADVL, CCDC159, MAP7D1, PSEN2, TSNARE1, MED24, TMEM8B, PSMB7, ILKAP, PRDX5, MAPKAPK2, ARAF, PARP6, ACTN2, DDX24, SPAG7, GFAP, MRPL53, LRRC23, RP11-343C2.11, PLA2G4B,
MRPS15, GET3, MAPKAPK3, PPIL2, ETFB, SGF29, INTS9, NUBP1, TLE5, VDAC3, PRPF40B, TRIP10, TUFM, ZNF276, SPMIP6, TRIM63, SAMM50, PPP6R2, MYBPC3, MPP1, DCAF6, SUPV3L1, FXR2, SNX15, TJAP1,
SPTBN4, TAFAZZIN, MTFR1L, MTIF3, SHLD1, DLST, SLC25A12, SRPK3, ELAC2, NFYC, MLH1, PSME1, NECAB3, DHRS11, ABCC8, NAA80, LRP5L, CMTR1, DPH7, PYCR2, SCNN1D, FGD3, SLC49A3, CTNNBL1, REM1,
BECN1, SYTL3, DRC4, TACO1, BOLA3, TCHP, PMVK, PNPLA7, CLASRP, MAT2B, PAF1, ETFDH, MAEL, MUL1, DNAJA2, UCKL1, IFT27, SLC4A3, TTC38, CRHR2, ERAL1, HEXD, KLHDC9, FLT3LG, CCDC22,
ACOX2, ENO3, TRMT2B, UFSP2, FAM149A, DPEP2, SHARPIN, ACO2, INPP5E, CCDC61, IL17RC, TAB1, ZCWPW1, RAD51C, RNF31, UQCR10, SLC25A42, SPG7, STX4, GMPR, PANK4, ACAD11, CIAO3, RANBP10, NUDT6,
TRAPPC12, BLVRA, PNPLA4, INO80E, ME3, COX7A1, TMEM94, PPP1R12C, THYN1, MYL2, SLC29A2, MINDY1, ZNF622, GSTM2, INPPL1, ZNF34, CDK5RAP1, DNM2, ACAD8, HERC6, SETD3, PHF2, IPO13, GSTK1, KLHL30,
DCPS, PTCD3, RTF2, VPS45, SAT2, GPX4, TFEB, CES4A, MRPL15, PSAP, CD247, KHK, HEXIM2, COPS6, RP11-793H13.10, ZSCAN18, LAMTOR2, CCDC69, AKAP8, NPEPL1, POLL, RNF167, RNF130, ARHGEF10L, SCAMP3,
HLA-DRB1, RALGDS, RASGRP4, SEPTIN4, CCDC124, RASGRP2, IL2RB, CD3E, STRADA, COX7A2, ECSIT, EIF1, SEMA6C, SGSM3, ZNF653, PQBP1, SCMH1, NRIP2, MAPRE3, INO80B, PCYT2, CRAT, CTF1, CRACDL, MTHFSD,
GAMT, CRIP2, ABR, TBC1D10C, CCDC47, TRMT61B, DNAJC4, AGFG2, CTSF, SNTA1, STARD8, MIR1199, CCDC167, IL34, ACTR1B, CSDE1, SEC31B, NOC4L, PAM, MRPL39, HCST, AFMID, GPS1, ZMYND15, PARD6A,
TYROBP, DAZAP1, ZBTB17, SOBP, STOML2, WASHC3, DECR1, GTF3C6, SLC17A7, SPIN2B, SLC4A1AP, POU6F1, ANO8, RAB5B, WDTC1, MAP3K3, SLC15A3, DDX51, ARHGEF11, TMEM53, PMF1-BGLAP, BAP1, THRA, FAM13C, CNTN2,
PPP2R1A, HDDC2, INTS11, UROD, ANXA11, ZNF446, LSM14B, HACL2, MRPS22, IL20RA, ASB14, ACAP3, KLHDC1, URGCP, ZHX1-C8orf76, TMEM175, PYGB, PARVG, ST3GAL4, LIMCH1, C8G, MAOB, PPP1R3F, LPIN3, CAND2
